Organism: Homo sapiens
Source: Harmonizome dataset GeneRIF Biological Term Annotations
Set type: biological term
Association: gene-biological term associations from literature-supported statements describing functions of genes
Measurement: association by literature curation

Genes (131):
KPNA4, CBY1, CT47A11, GSTA1, RNASE1, GPT, NEFL, UGDH, ADRB3, F9, SNCA, FGA, AQP2, RYR2, TRDMT1, ANPEP, AHRR, GOT1, IGF1, SULT2A1, VWF, GPX1, CXCL8, UGT1A1, ERBB2,
ALB, CCR3, TLR2, GLS, SMAD4, KCNJ3, PPARG, MIF4GD, IRF1, CALCRL, AHCY, EPCAM, KCNH2, CD4, TRA, IFNGR1, ATG7, CCR5, IKBKB, GDF9, ALDH2, IFNA2, TRPV1, HSD11B1, HLA-DQB1,
MICA, HSD11B2, POLK, TP53, PNPLA3, ARX, CACNA1A, HLA-DRB1, ABCC8, SLC7A5, NPM1, WASF2, P2RX3, BST2, PHPT1, IFNG, SLC9A6, SLC1A4, ATXN1, MFN2, LTF, PNKD, PABPN1, INSR, ISG15,
HS1BP3, AKT1, GGT1, SRD5A2, AANAT, UGT1A10, PIK3R1, FTL, ILK, MPO, BEST1, CRHR1, TNFRSF10A, HOXD13, CD81, TRB, TNRC6A, FABP1, NEU2, POLR2A, SRR, FTH1, YWHAZ, GJB2, AR,
SOD1, IKBKG, RIPK3, LMNA, IGF1R, IL1A, RIPK1, AZGP1, SLC10A1, MMUT, PCNA, IFNAR1, AGXT, FOXE1, CD1D, ESD, TNF, APP, NOTCH1, AGMO, BANF1, SLC25A4, LVRN, AGRP, ABCA4,
IL6, F8, PHOX2B, RBP4, HLA-DQA1, ZIC2

Gene set: alanine
